Relations of Homo sapiens F2RL2 in curated interaction databases, through Pathway Commons

F2RL2 interacts with ABL1 (IntAct) [PMID 17474147]; CDH5 (HPRD) [PMID 17057644]; CRK (IntAct) [PMID 17474147]; CTNNA1 (HPRD) [PMID 17057644]; CTNNB1 (HPRD) [PMID 17057644]; CTSG (HPRD) [PMID 11307827]; ECT2 (HPRD) [PMID 15254234]; F11R (HPRD) [PMID 17057644]; F2 (HPRD) [PMID 12732212]; F2R (IntAct/DIP) [PMID 17376866]; F2RL3 (HPRD) [PMID 10766244]; FYN (IntAct) [PMID 17474147]; GRB2 (IntAct) [PMID 17474147]; JAM2 (HPRD) [PMID 12953056]; JAM3 (HPRD) [PMID 12953056]; NCK1 (IntAct) [PMID 17474147]; ONECUT1 (BIND) [PMID 14988562]; PARD6A (HPRD) [PMID 17057644]; PATJ (IntAct) [PMID 17235357]; PLCG1 (IntAct) [PMID 17474147]; PRKCZ (HPRD) [PMID 17057644]; SRC (IntAct) [PMID 17474147].